Organism: Homo sapiens
Source: Harmonizome dataset HMDB Metabolites of Enzymes
Set type: metabolite
Association: protein-metabolite associations by manual literature curation
Measurement: association by literature curation

Genes (34):
- LIPE (lipase E, hormone sensitive type)
- P4HB (prolyl 4-hydroxylase subunit beta)
- APOA1 (apolipoprotein A1)
- CETP (cholesteryl ester transfer protein)
- LPL (lipoprotein lipase)
- CPT1B (carnitine palmitoyltransferase 1B)
- PNPLA4 (patatin like domain 4, phospholipase and triacylglycerol lipase)
- PLB1 (phospholipase B1)
- APOA5 (apolipoprotein A5)
- CPT2 (carnitine palmitoyltransferase 2)
- DGAT2 (diacylglycerol O-acyltransferase 2)
- CD36 (CD36 molecule (CD36 blood group))
- PNLIPRP2 (pancreatic lipase related protein 2 (gene/pseudogene))
- MOGAT1 (monoacylglycerol O-acyltransferase 1)
- PNLIPRP1 (pancreatic lipase related protein 1)
- PNPLA3 (patatin like domain 3, 1-acylglycerol-3-phosphate O-acyltransferase)
- APOA4 (apolipoprotein A4)
- LIPA (lipase A, lysosomal acid type)
- MTTP (microsomal triglyceride transfer protein)
- SLC27A1 (solute carrier family 27 member 1)
- APOE (apolipoprotein E)
- PNLIP (pancreatic lipase)
- LIPG (lipase G, endothelial type)
- DGAT1 (diacylglycerol O-acyltransferase 1)
- CEL (carboxyl ester lipase)
- CES1 (carboxylesterase 1)
- MGLL (monoglyceride lipase)
- APOC3 (apolipoprotein C3)
- CPT1A (carnitine palmitoyltransferase 1A)
- APOB (apolipoprotein B)
- LIPC (lipase C, hepatic type)
- MOGAT3 (monoacylglycerol O-acyltransferase 3)
- MOGAT2 (monoacylglycerol O-acyltransferase 2)
- LIPF (lipase F, gastric type)

Gene list: TG(24:1(15Z)/22:5(4Z,7Z,10Z,13Z,16Z)/22:4(7Z,10Z,13Z,16Z))
Link: http://www.hmdb.ca/metabolites/HMDB52276
